# BTB-kelch protein

Organism: Homo sapiens
Source: Harmonizome dataset InterPro Predicted Protein Domain Annotations
Set type: protein domain
Association: protein-protein domain associations by sequence similarity to domain signatures
Measurement: association by computational motif search

Genes (40):
- KLHL15 (kelch like family member 15)
- KBTBD12 (kelch repeat and BTB domain containing 12)
- KLHL26 (kelch like family member 26)
- KLHL18 (kelch like family member 18)
- KLHL3 (kelch like family member 3)
- KLHL13 (kelch like family member 13)
- KLHL30 (kelch like family member 30)
- KLHL14 (kelch like family member 14)
- KLHL8 (kelch like family member 8)
- KLHL34 (kelch like family member 34)
- KLHL28 (kelch like family member 28)
- KLHL27 (kelch like family member 27)
- KLHL41 (kelch like family member 41)
- KLHL20 (kelch like family member 20)
- KLHL38 (kelch like family member 38)
- KLHL25 (kelch like family member 25)
- KLHL9 (kelch like family member 9)
- KLHL31 (kelch like family member 31)
- KLHL6 (kelch like family member 6)
- KBTBD3 (kelch repeat and BTB domain containing 3)
- KLHL40 (kelch like family member 40)
- KLHL2 (kelch like family member 2)
- KLHL12 (kelch like family member 12)
- KBTBD2 (kelch repeat and BTB domain containing 2)
- KLHL10 (kelch like family member 10)
- KBTBD8 (kelch repeat and BTB domain containing 8)
- PHOSPHO2-KLHL23 (PHOSPHO2-KLHL23 readthrough)
- KBTBD7 (kelch repeat and BTB domain containing 7)
- ENC1 (ectodermal-neural cortex 1)
- KLHL35 (kelch like family member 35)
- IVNS1ABP (influenza virus NS1A binding protein)
- KLHL24 (kelch like family member 24)
- KLHL7 (kelch like family member 7)
- KLHL32 (kelch like family member 32)
- KLHL21 (kelch like family member 21)
- GAN (gigaxonin)
- KEAP1 (kelch like ECH associated protein 1)
- KLHL17 (kelch like family member 17)
- KLHL36 (kelch like family member 36)
- KLHL22 (kelch like family member 22)

Link: https://www.ebi.ac.uk/interpro/entry/IPR017096
